# Endochondral_bone

Organism: Homo sapiens
Source: Enrichr library Jensen TISSUES
Set type: genes or proteins expressed in a tissue or cell type
Resource: http://tissues.jensenlab.org/

Genes (31):
- BGLAP (bone gamma-carboxyglutamate protein)
- BMP2 (bone morphogenetic protein 2)
- IBSP (integrin binding sialoprotein)
- RUNX2 (RUNX family transcription factor 2)
- SPP1 (secreted phosphoprotein 1)
- BMP3 (bone morphogenetic protein 3)
- ACVR1 (activin A receptor type 1)
- FGFR3 (fibroblast growth factor receptor 3)
- DYM (dymeclin)
- NKX3-2 (NK3 homeobox 2)
- SP7 (Sp7 transcription factor)
- MMP13 (matrix metallopeptidase 13)
- BMP7 (bone morphogenetic protein 7)
- ECM1 (extracellular matrix protein 1)
- ACP5 (acid phosphatase 5, tartrate resistant)
- PTH (parathyroid hormone)
- CNMD (chondromodulin)
- VEGFA (vascular endothelial growth factor A)
- ACAN (aggrecan)
- TGFB1 (transforming growth factor beta 1)
- COL10A1 (collagen type X alpha 1 chain)
- PTH1R (parathyroid hormone 1 receptor)
- BMP6 (bone morphogenetic protein 6)
- BMP4 (bone morphogenetic protein 4)
- PHOSPHO1 (phosphoethanolamine/phosphocholine phosphatase 1)
- PKDCC (protein kinase domain containing, cytoplasmic)
- DSEL (dermatan sulfate epimerase like)
- COL2A1 (collagen type II alpha 1 chain)
- IHH (Indian hedgehog signaling molecule)
- PTHLH (parathyroid hormone like hormone)
- SOX9 (SRY-box transcription factor 9)
